TKKK
Homo sapiens, Harmonizome dataset DepMap CRISPR Gene Dependency

Intrahepatic Cholangiocarcinoma cell line (Cancer Dependency Map)

Link: https://depmap.org/portal/cell_line/ACH-001863
Set type: cell line
Association: gene-cell line associations by sensitivity of cell line to gene knockdown
Measurement: relative cell proliferation

Genes (866):
GPR153, SDF4, ATAD3C, USP20, ATP9B, KLHL21, PLEKHG5, LRRC47, CAMTA1, PRKAR1B, GLT6D1, CADM1, TAS1R1, GABRD, TSKS, MEGF6, NRIP2, GORASP2, STK11IP, OR52K2, PRR32, PANK4, KMO, LNPK, C5orf47,
NRGN, OR8H2, SLC6A12, ABI3, PRKCZ, GRK6, GARIN5A, HES2, VSIG2, RAB3D, TTLL10, KIR2DL3, SIGLEC9, HES3, TNFRSF25, PPP1R12C, FBXL14, NLRP11, TBC1D32, SLC26A7, MORN5, SESN1, ARHGAP32, MUC12, SPATA31E1,
CLDN1, NRG4, MORN1, HYCC1, ZNF649, PRSS58, OR2V2, ABCB9, OR10G8, CCT6B, GPR39, ANO2, CD300LD, APLP2, ACTRT2, PRDM16, DMC1, MUC21, HDGF, TBC1D13, CCNL2, ATP10B, AKAP3, ELAVL4, TPO,
OR2B3, PLS3, CDH1, TAFA2, PTPRN, OR1L1, TLR1, RNF216, ACAD11, DNASE1, STEAP1, FZD5, GPR78, NUP62CL, NICN1, NLRP5, HDLBP, BAIAP2L2, SMIM1, GRHL3, SREBF2, TP73, MIB2, BTNL8, OR2L3,
C1QTNF12, HPD, FKBP11, TIGD7, FAM3D, DCC, LGMN, TNFRSF14, MACF1, ZMYND19, LRRC8A, C9orf85, RADX, DVL1, SFTPA2, FGF12, MYBPC2, ZFP1, FAM13C, TMEM218, AGMO, KLHL14, INSIG1, RMDN2, NAGS,
ISM1, PPP2R2C, CALML6, CDC42BPB, MC2R, LRRFIP1, CLDN11, DNPH1, GSK3A, KLK10, TMEM184B, DLGAP4, PDE8A, SERPINB9, ARL4A, ALDH2, SLC2A9, ATL3, CHST3, ADSS1, ESPN, MSTN, APOL6, ARHGEF16, SEC14L6,
AGFG2, XIRP2, ITGA4, SCNN1D, PCDHGB6, TTC13, MMP26, GARIN1B, GPR143, GCNT2, GRAMD2A, PDX1, SFI1, FOSL2, OTP, SMIM18, DDO, CRYM, IL4I1, AOPEP, ZNF660, PPP6R1, LCK, ITGB8, SQLE,
ZNF701, RIPOR3, AJAP1, SIDT2, TRPC3, SPIRE2, ZIM2, ZNF134, CTNND1, DOK6, PDLIM7, OR5AK2, NCS1, FAM153A, CXCR4, CLRN1, ZFP69B, TMPRSS5, GMNC, PATE1, GPALPP1, SLC6A7, KISS1R, TMEM240, SSMEM1,
JAKMIP1, FAM199X, SLC25A52, NKX2-5, PPP1R12B, ABCA2, CPNE9, GNG11, ZNF416, OR2A25, LILRA2, LRRC15, CACNB1, KCNT1, TBC1D10A, FEZ1, SNAP47, MARK4, TP53BP2, TNR, OR1L8, HBM, BARX1, CD38, ZC3H15,
DHX57, GABRG2, UTRN, SIGLEC10, TMEM255B, C22orf31, ARPC5L, FBXW4, SERPINB4, TMEM88, ZBTB48, XKR8, TAS2R16, AHSG, PEX14, PRSS57, GLI4, KCNJ5, EFCAB9, SLC35E2B, CPN2, GRB14, ACAP3, MYPN, BPHL,
DNAAF3, SEC24B, GABARAPL2, PSORS1C1, CTNNA1, OR2A5, CLDN8, LMO1, TMEM52, CKB, TRAFD1, AOC1, PIK3AP1, ZNF581, CATIP, CEP164, CIMIP4, OR7E24, NSD1, AHSP, TMEM247, ZNF517, RIMBP3, DCUN1D2, DTHD1,
ACER2, BTBD9, BZW1, NPHP4, MMP23B, SAXO5, JOSD2, SLFN12, NOS3, STARD9, PALS2, NHLRC1, C16orf95, RECQL5, NPL, GNGT1, DNAJB8, TMEM37, RANBP17, MMP28, NTPCR, ZBTB45, CRMP1, ZNF524, SKI,
HPGDS, OR1L4, GABRA1, ICMT, ABL1, SPSB1, TAS1R3, DDX25, TAAR5, RD3L, TSLIG3A, FOXQ1, LRRC34, CCK, RBKS, KLF2, CEP250, LRRC1, ZNF587, HTR2C, F12, ZNF17, RECK, TCAP, WDFY2,
DEFB115, FNDC10, ACSF3, MFGE8, ZNF439, GPR176, TMEM71, GCM2, UBE2J2, CHAMP1, ZNF354C, CCDC183, NINJ2, KIF6, HES5, ZNF28, MCF2L2, FDFT1, PARD6B, ARL5C, MTMR3, KCNA1, CFAP68, C1orf210, TCTN2,
SDR9C7, ABL2, IL22RA1, RRAS, ZNF548, TNFRSF4, RNF44, NIPAL2, CDC42EP4, SETX, OR8K1, HORMAD2, TMEM178B, GPR161, KLHL20, HSPA2, PMS1, TNF, CAPN11, TUBA3C, SGSM2, CERCAM, IZUMO3, CHN1, NEK5,
STK3, CCDC178, KRTCAP3, GABRP, THAP3, CHI3L2, OR2F2, ATP11B, CHD5, MT4, B4GALNT3, ST6GALNAC4, FYTTD1, SVOPL, MSMO1, PANK1, ACSBG1, ZFAND2A, CD40LG, TMEM141, SPINK13, KDF1, FKBP1B, VWA5B2, ADAP1,
CAPS2, SIGLEC5, PRMT2IP, SPATS1, CLEC2L, GLCCI1, HBZ, BTN3A2, TMEM128, HTN1, C1orf174, MEX3D, KCTD17, NSMF, MPP1, OGG1, PPARG, PTPN5, CHRAC1, DOK3, GSR, MAGIX, AADACL2, CCL7, FSTL3,
RNF224, CT47B1, TPRG1L, WDR86, LTAP1, FHIP1A, SYNGR2, EFHC2, ZKSCAN5, CATSPERQ, TMEM150C, XK, PNPLA4, PGK2, FIG4, VPS37B, ABI1, LASP1, SERPINB12, SMURF1, CMTM8, OR2T12, PXK, BRSK1, DCAF8L2,
FAM171B, STK35, VN1R1, PLA2G1B, TTC28, CARD18, SUN2, GRTP1, TRIM60, FAAP20, H4C7, ACKR2, FBXO39, MOBP, ZFP28, RALGDS, CHPT1, USP6NL, DCAF8, ITIH2, IQCE, TSNARE1, PSAPL1, PRKX, SMIM10,
DCAF17, ZNF287, BRK1, LRATD1, BRDT, GIMAP5, TBC1D17, SLC16A14, TOGARAM2, OR4D11, HOXC13, TNP2, BID, PCMT1, HTRA3, C11orf65, KIF4B, TEPSIN, ECM1, KMT5C, INTU, CTNNAL1, CLK4, RPRD2, GCKR,
PEX26, CDHR2, CRISP2, TBX3, TET1, MAML3, HBB, TEAD4, DPP7, DOP1B, ZNF343, NTN1, UCN3, ZNF688, SLC22A9, NR3C2, LONRF2, RGS6, PEX13, RTL3, RNF157, TTC7A, HTR3A, CDR2L, GLIS3,
ACOX1, IL36G, DOCK5, ZNF268, LCN6, RHOT1, KLK2, CFAP251, DEFB118, PAX2, DKK3, PCNX2, LAMC3, CTDSP2, SUSD6, NCOR2, TMPPE, ARHGAP29, OR2A12, ZNF473, HMGCLL1, GUCA1B, WNT7A, RBM15B, SLC17A7,
PLEKHM3, LYPD3, ABCB4, SLC26A3, OR2M5, ZC3H7B, RS1, HACL2, CSNK1G2, SWAP70, ZBTB43, DDR2, ZNF766, ALKBH7, SNX17, EIF4E1B, CLEC7A, RUBCN, CBX7, PNPLA7, ATP6V1G2, MAN2B1, RAB8A, CPZ, SLITRK3,
ITGA3, KLHDC8B, ANGPT4, PASK, OR9I1, PTGDS, KNG1, CCL13, DENND2B, ONECUT3, PPP1R1B, KRTAP6-2, GPSM1, C1orf116, SCML2, ING2, RAD51AP1, MEIOC, CDK8, RNF215, IL2, LCE1D, USP45, B3GNT7, CDK20,
VN1R2, GALNT8, D2HGDH, HPCAL4, AQP6, RSRC1, PIGW, ADGRB1, RNASET2, GYPA, ATP2A3, CAMKMT, CD27, MGAT5B, RPS6KA4, SCP2, ALPP, RTL8A, ADAMTS12, HSBP1, APOD, OR51D1, NLK, SRSF5, ERBB2,
GPR119, HEPACAM, ITGB1, CLTB, SLAIN1, LCAT, PHF13, IRF6, PTRH1, TRIM16, OPN5, PLEKHF2, PDCD1, RPL3L, HPCAL1, MYOF, OR5L2, OR2J3, ELMO3, COL4A3, H1-8, CHRNB1, ERAP2, RASL11A, SULT1C4,
SNX1, MMP11, SDCBP2, RHCG, ADNP, H4C1, GALNTL6, PYY, CTNNA3, FAABTP, CCL20, TRAPPC9, MAEL, SLC25A33, ATRNL1, SELENOM, GPX5, FBXO11, CBS, C1QTNF5, ZBTB8A, RNF135, MUC20, PHYKPL, NTSR2,
RSPO2, TMED9, GRIK1, CCDC27, PEBP4, OR52I1, ANXA10, RIPK4, DGCR6L, SLC35G2, LYL1, TMEM25, SERPINA11, MYL3, SOWAHB, PGAM4, KCNJ16, KIF3C, CD3D, ENTR1, SLC25A20, SUMO1, STX8, CSRNP2, TROAP,
PPM1H, NEMP2, RNF122, NEURL1B, SEMG2, ZIM3, PRR3, MS4A3, INPP5J, MARCHF11, RHPN2, ELAPOR1, DIABLO, SYNGR4, SATL1, INHA, USP13, SLC25A41, ZNF358, OR52E6, RP9, FLRT3, SLC24A4, NCOA6, OR4C6,
PUSL1, KRT2, RANBP9, MLIP, PGC, EML4, PRDM4, CERS2, NUP188, IGLON5, HNF1B, GARIN2, LZTS1, DCBLD1, APH1B, SLC15A1, ATP9A, KDM5B, CRYBA2, THSD7A, ARF3, GALNT15, SIGLEC7, HOXC4, OR8G5,
WDR45B, PAK1, ENOX2, NPDC1, MB21D2, GPATCH8, PIGN, PRG4, PNPLA1, SPINK2, FBXL18, TWF2, PCDH20, HHIP, AIF1L, SLC17A4, TNC, CNGA2, EVC, GUCY2C, CMIP, SLC25A23, TIFAB, NADSYN1, RHOF,
ERICH1, FBXL13, IQCF3, ASF1B, PICK1, LAIR1, CCT8L2, COL23A1, HOXD11, BBLN, RNASE13, MATN4, ERBB4, EZH1, IPO5, NLRP9, STK16, ZNF132, TNPO2, CFAP96, ARHGAP11A, CLSTN3, FYRD1, MEP1B, C17orf75,
PTPN20, BTN2A2, ALDH16A1, CALHM6, NUSAP1, CACNA1I, SPATA31A3, VPS29, GLYAT, POU4F2, KLK3, PRLH, VAT1L, LRIF1, GIMAP7, KRT20, TP53INP1, KIF1A, SIX3, PPP1R1C, SDF2L1, FGB, SLAMF6, CDH22, MBD4,
CDH18, KCNMA1, TRAK2, IL20, MDH1B, IFIT1, MLEC, CCDC40, AVPI1, ARHGAP10, REXO4, PATZ1, ATP13A3, WWP2, SLC7A3, IGFL4, SLITRK4, KLHL7, ZNF214, ZGPAT, EPHB4, MROH6, RGS21, PAXX, ZNF512,
DUSP16, ARPC2, WASF1, STARD3, RFX4, CAPN2, MIER1, GAREM2, ICOS, DNAJA4, ZFP41, DBNDD2, TOP6BL, IL15, PRCP, FRK
